Organism: Homo sapiens
Source: Harmonizome dataset Pathway Commons Protein-Protein Interactions
Set type: interacting protein
Association: protein-protein associations from low-throughput or high-throughput protein-protein interaction data
Measurement: association by data aggregation

Genes (3):
- UBC (ubiquitin C)
- ARRB2 (arrestin beta 2)
- ADRB2 (adrenoceptor beta 2)

Gene set: GPR56
adhesion G protein-coupled receptor G1. This gene encodes a member of the G protein-coupled receptor family and regulates brain cortical patterning. The encoded protein binds specifically to transglutaminase 2, a component of tissue and tumor stroma implicated as an inhibitor of tumor progression. Mutations in this gene are associated with a brain malformation known as bilateral frontoparietal polymicrogyria. Alternative splicing results in multiple transcript variants. [provided by RefSeq, Feb 2014] (NCBI Entrez Gene Database, 9289)
Link: http://www.ncbi.nlm.nih.gov/gene/9289
